Gluconeogenesis
Homo sapiens, PathWhiz, Enrichment Map gene sets

Identifier: PW000152

Genes (22):
- ALDOA (aldolase, fructose-bisphosphate A)
- BPGM (bisphosphoglycerate mutase)
- ENO1 (enolase 1)
- FBP1 (fructose-bisphosphatase 1)
- G6PC1 (glucose-6-phosphatase catalytic subunit 1)
- GALM (galactose mutarotase)
- GAPDH (glyceraldehyde-3-phosphate dehydrogenase)
- GPI (glucose-6-phosphate isomerase)
- HK2 (hexokinase 2)
- LDHA (lactate dehydrogenase A)
- MDH2 (malate dehydrogenase 2)
- MPC1 (mitochondrial pyruvate carrier 1)
- PANK1 (pantothenate kinase 1)
- PC (pyruvate carboxylase)
- PCK1 (phosphoenolpyruvate carboxykinase 1)
- PGAM1 (phosphoglycerate mutase 1)
- PGAM2 (phosphoglycerate mutase 2)
- PGM1 (phosphoglucomutase 1)
- SLC25A11 (solute carrier family 25 member 11)
- SLC2A2 (solute carrier family 2 member 2)
- SLC37A4 (solute carrier family 37 member 4)
- TPI1 (triosephosphate isomerase 1)
